spirapril pharmacokinetics pathway
Rattus norvegicus, Rat Genome Database Pathway Ontology annotations

The pathway of processing - absorption, distribution, metabolism or elimination - of spirapril, an ACE inhibitor. Genetic variations can result in changes in the availability of the drug.

Identifier: PW:0001826
Parent terms: is a ACE inhibitor pharmacokinetics pathway; is a spirapril drug pathway
Evidence codes: ISO sequence orthology

Genes annotated directly (1):
- Ace (angiotensin I converting enzyme): ISO from SMPDB
